Organism: Pseudomonas aeruginosa PAO1
Source: Gene Ontology annotations
Aspect: biological process
Evidence codes: IBA biological aspect of ancestor; IEA electronic annotation

Genes annotated directly (2):
- PA2953 (electron transfer flavoprotein-ubiquinone oxidoreductase): involved in, IEA; IBA
- fdx: involved in, IBA

Genes annotated directly: involved in, IEA (11):
PA3493 sdhA PA0541 PA3491 PA3492 PA3494 PA4430 PA3490 PA3489 coxB cyoA

Further genes annotated to more specific terms (38):
- ccoN1 (cbb3-type cytochrome C oxidase subunit I)
- ccoN2 (cbb3-type cytochrome C oxidase subunit I)
- ccpA
- cioA (cyanide insensitive terminal oxidase)
- cioB (cyanide insensitive terminal oxidase)
- coIII (cytochrome C oxidase subunit III)
- coxA (cytochrome C oxidase subunit I)
- cyoB (cytochrome o ubiquinol oxidase subunit I)
- cyoC (cytochrome o ubiquinol oxidase subunit III)
- cyoD (cytochrome o ubiquinol oxidase subunit IV)
- fdnI (nitrate-inducible formate dehydrogenase subunit gamma)
- napC (cytochrome C protein NapC)
- narG (respiratory nitrate reductase subunit alpha)
- narH (respiratory nitrate reductase subunit beta)
- narI (respiratory nitrate reductase subunit gamma)
- norB (nitric oxide reductase subunit B)
- nqrB (Na(+)-translocating NADH-quinone reductase subunit B)
- nqrE (Na(+)-translocating NADH-quinone reductase subunit E)
- nuoD (NADH:-quinone oxidoreductase subunit C/D)
- nuoE (NADH-quinone oxidoreductase subunit E)
- nuoG (NADH-quinone oxidoreductase subunit G)
- nuoK (NADH-quinone oxidoreductase subunit K)
- nuoL (NADH-quinone oxidoreductase subunit L)
- nuoM (NADH-quinone oxidoreductase subunit M)
- nuoN (NADH-quinone oxidoreductase subunit N)
- PA0317 (hypothetical protein)
- PA0422 (hypothetical protein)
- PA0521 (cytochrome C oxidase subunit)
- PA0918 (cytochrome b561)
- PA1056 (monovalent cation/H+ antiporter subunit D)
- PA1416 (hypothetical protein)
- PA1856 (cbb3-type cytochrome C oxidase subunit I)
- PA2936 (hypothetical protein)
- PA3575 (hypothetical protein)
- PA4133 (cbb3-type cytochrome C oxidase subunit I)
- PA4140 (hypothetical protein)
- PA4883 (hypothetical protein)
- sdhB (succinate dehydrogenase iron-sulfur subunit)

GO term: electron transport chain
A process in which a series of electron carriers operate together to transfer electrons from donors to any of several different terminal electron acceptors.
Identifier: GO:0022900
Parent terms: is a generation of precursor metabolites and energy
Child terms with annotated genes: respiratory electron transport chain (42); P450-containing electron transport chain (1)
